Organism: Homo sapiens
Source: Harmonizome dataset ESCAPE Omics Signatures of Genes and Proteins for Stem Cells
Set type: PubMedID
Association: gene-PubMedID associations by PubMedID of publication reporting gene signature
Measurement: association by data aggregation

Positive association (364):
ABCB11, ABCD2, ABHD2, ACKR4, ACOX2, ACP3, ACTA1, ACTA2, ACTG2, ADAMTS18, ADAMTS7, ADGRB3, ADGRG6, ADRB2, AFP, AGBL2, AGO4, AHNAK2, AHSP, AIRIM, AIRN, AKAP6, ALDH1L1, ANKRD1, ANKRD33B,
ANXA1, ANXA3, APOC4, ARHGAP24, ARHGAP28, ARHGEF6, ARSI, ASB10, ATOH1, ATXN1, BTLA, C1QTNF5, C2orf80, C4A, C4B, C8orf34, CA12, CARTPT, CBLN2, CCDC172, CCDC38, CCDC80, CCDC89, CCL2, CD109,
CD200R1L, CD80, CDKL1, CDKN2A, CDKN2B, CELF6, CEP112, CEP170B, CLCA3P, CLEC10A, CNRIP1, CNTNAP3, COMMD3, CPB1, CPLX2, CPZ, CRISP1, CRISPLD1, CRYAB, CTSC, CTSS, CXCL10, CYP1B1, CYP26B1, CYP2R1,
CYP4F12, CYP4F8, DCC, DCLK1, DCT, DCXR, DDIT4, DGCR8, DIXDC1, DKK1, DLEU2, DNAH7, DOCK10, DUSP10, EDN1, EFEMP1, EFNB1, ENG, EPHX3, ERC2, ESM1, ESRRB, FAM81A, FAM89A, FANCD2,
FAP, FAS, FLG2, FLT1, FOXF2, FRAS1, FRK, FST, FZD10, GALNT6, GASK1B, GBP3, GBP6, GGT5, GHRL, GLIPR1, GML, GPAT3, GPR20, GPR21, GPR27, GRIA3, GRID2, GRIP2, GSTA2,
GUCA2A, HBE1, HDC, HDX, HECA, HEPACAM, HEPH, HERC5, HID1, HKDC1, HMCN2, HOATZ, HOXC10, HS3ST4, HSPB2, HSPB3, HSPB8, ICAM2, IDO2, IFIH1, IGF2BP1, IGFBP1, IGSF23, IL31, INSL3,
INSYN2A, ITGA8, ITGB3BP, KCNA5, KCND2, KCNH8, KCNJ4, KCNMB1, KCNQ3, KDR, KHDC1L, KHSRP, KIF28P, KLHDC7A, KLK6, KRT12, KRT14, KRT20, KRT7, KRT71, KRT8, LAX1, LCE3B, LCN2, LDB2,
LEMD1, LGR5, LHFPL1, LIF, LMCD1, LMO7, LOC100652824, LOXL4, LPIN1, LTB4R, LTB4R2, MAF, MAP3K8, MCC, MED28, MEIG1, METTL24, MFRP, MICAL2, MIR17HG, MISP, MLANA, MLPH, MMP12, MMRN2,
MNDA, MPP4, MRPS24, MUC13, MVB12B, MYL10, MYO6, MYOG, NANOS3, NEB, NEK5, NEUROD1, NKX1-1, NKX2-8, NLRP9, NPPB, NTM, NXF3, NXPE3, OGN, OR1I1, OR56B1, OTOR, PALB2, PARD6B,
PAX3, PCLO, PDE1A, PDE1C, PEG10, PGLYRP1, PHLDA3, PHLDB2, PID1, PIERCE1, PLA2G12B, PLCB1, PLCD4, PLCH2, PLK2, PLPPR5, PLXDC2, PMP22, PPARA, PRDM13, PRDM16, PRR15L, PRRT4, PRSS38, PSAP,
PSCA, PSMB11, PTGER3, PTK7, PTP4A3, PTPRT, PTPRVP, PVT1, RAB17, RALY, RAP2B, RASD1, RASGEF1A, RB1, RBM41, RBMY1A1, REC114, RGS5, RGS7, RTKN, RTL1, RTL8B, RTP4, RUFY2, RUNDC3A,
RYR2, SAMD5, SAXO1, SCG5, SCN1B, SCN2A, SCN3B, SCN4B, SDC4, SERPINH1, SGO2, SH3PXD2A, SH3RF2, SHOC2, SIGLEC5, SLC15A1, SLC16A5, SLC35G2, SLC3A1, SLC5A1, SLC6A14, SLC9A9, SLCO2B1, SLFN12L, SLFN13,
SMYD1, SNCG, SORBS3, SOWAHB, SPO11, SPTY2D1, SPZ1, SRRM4, STK33, STK4, SUSD4, SVOP, SYNC, SYT16, SYT9, SYTL1, TAS1R2, TBC1D8, TBX20, TBXT, TEAD1, TEX13B, TGFB2, TGFBR3, THOC3,
THSD7A, TIPE1, TMC5, TMC7, TMEM117, TMEM200A, TMEM273, TMT1A, TNFAIP6, TNFSF18, TP53INP1, TP63, TPPP, TPRG1, TRIM5, TRIM7, TSHB, TTC28, TTLL9, TULP4, UBA7, UNC79, UNC93B1, USP2, VWDE,
WBP2NL, WNT3, WNT3A, WNT8A, XAF1, XKR4, XPNPEP2, ZEB2, ZMAT1, ZNF217, ZNF365, ZNF516, ZNF672, ZNF750

Negative association (212):
AADAC ABI3 ACSBG2 ADAM11 ADGRG4 ADH7 AKAP14 AKR1E2 ALOX12B AMIGO3 ANKRD61 ARL6IP6 ASB9 ATG9A ATP1A4 ATP4A AVPR1A AZGP1 B3GALT1 BCL11A BLK BOLL C11orf87 C1orf56 C1QTNF9
C22orf15 C8A CACNG4 CACNG8 CAPN15 CCDC69 CCL19 CD207 CFAP161 CHAC1 CHP2 CHST5 CIMAP1C CLIC6 COL4A5 CRYGB CST11 CTXN3 CYP1A2 DCDC1 DLEU7 DLGAP3 DMRT3 DMRTA1 DNAJB12
DNAJB8 DPYSL4 DRC2 DTD1 DYRK4 ECRG4 EDN2 EFHD1 ELAVL3 EPGN ERMAP ERMN ERV3-1 EVX2 FAM170A FAM170B FAM184B FASLG FAT3 FGF16 FGF17 FGL2 FLACC1 GALNT16 GIMAP7
GJB2 GLI1 GNG4 GPT2 GRB14 GUCA2B GUCY2C H1-6 H2BC17 HAAO HAS3 HIVEP2 HLF HOXA9 HOXB8 HOXC12 HPGD HTR3A IDI2 IL36B INHBB INHBE ITGB6 KCNE1 KCNG4
KCNJ15 KCNK12 KCNK4 KCNQ1 KCNS1 KLHL40 KLK5 KRTAP3-2 LCN10 LCTL LMO2 LRG1 LRRC24 LRRC63 LSMEM1 LYZL4 MBOAT4 MKRN2OS MORN3 MYH11 MYL7 NEUROG1 NKX6-3 NOSTRIN NR1I3
NTNG1 OLFML2A OPRM1 OR13D1 OR1N2 OR4D11 OTOP1 OTUD6A PAX6 PAX8 PBX1 PCDHGB6 PCK1 PCSK9 PFN3 PHACTR3 PIGZ PLA2R1 PLAAT1 PLAAT5 POM121L2 POU3F2 PRAP1 PRKCQ PROC
PRRX1 PRSS22 PRSS3P1 PTPRE PYY RANBP1 RHCG RPSA RSPH10B2 RTF1 SCGB1C1 SCNN1A SGCG SIX1 SLA2 SLC25A21 SLC25A29 SLC6A1 SLCO1B3 SLITRK3 SNCAIP SNORA62 SOFU1 SOX1 SOX3
SPATA32 SPRY3 STK10 STPG3 SYCN SYCP3 SYNGR4 TAL1 TESMIN TG THBS4 THRB TINF2 TMEM217 TMEM67 TMEM89 TNFRSF13C TPBGL TRARG1 TRIM43B TRIM55 UBAP1L UBOX5 UCHL5 UNC5CL
UPRT USH1C VIPR1 VPREB3 YARS1 ZAR1 ZC3H12A ZC3H6 ZCCHC18 ZIC4 ZNF334 ZPBP

Gene list: mRNA_RHOX6_19796622
Study: PMID:19796622
